Organism: Homo sapiens
Source: DGIdb

Targets (4):
- P2RY1 (purinergic receptor P2Y1): agonist; GuideToPharmacology
- P2RY11 (purinergic receptor P2Y11): agonist; GuideToPharmacology
- P2RY12 (purinergic receptor P2Y12): agonist; GuideToPharmacology
- P2RY13 (purinergic receptor P2Y13): agonist; GuideToPharmacology

Compound: ADPβS
